microRNA set: mitotic spindle assembly checkpoint MAD1-MAD2 complex (GO:1990728)
Species: Homo sapiens
Database: miEAA, GO Annotations indirect mature

microRNAs (19):
- hsa-miR-1-3p
- hsa-miR-1297
- hsa-miR-149-5p
- hsa-miR-192-5p
- hsa-miR-20a-5p
- hsa-miR-215-5p
- hsa-miR-26a-5p
- hsa-miR-26b-5p
- hsa-miR-28-5p
- hsa-miR-3671
- hsa-miR-376a-3p
- hsa-miR-376b-3p
- hsa-miR-3977
- hsa-miR-3978
- hsa-miR-4261
- hsa-miR-4465
- hsa-miR-4738-3p
- hsa-miR-6507-3p
- hsa-miR-93-5p
